signal release
Homo sapiens, Harmonizome dataset GO Biological Process Annotations 2025

The process in which a signal is secreted or discharged into the extracellular medium from a cellular source. (Gene Ontology, GO_0023061)

Link: http://amigo.geneontology.org/amigo/term/GO:0023061
Set type: biological process
Association: gene-biological process associations from curated gene annotations
Measurement: association by literature curation

Genes (13):
ABCA1, ABCC4, ADAM17, ADAM8, FFAR4, KPNA4, LEP, NANOS2, PCSK5, PORCN, SLC44A4, TGM2, WLS
